Gene list: WBP4
Species: Homo sapiens
Database: Harmonizome dataset Pathway Commons Protein-Protein Interactions
Description: WW domain binding protein 4. This gene encodes WW domain-containing binding protein 4. The WW domain represents a small and compact globular structure that interacts with proline-rich ligands. This encoded protein is a general spliceosomal protein that may play a role in cross-intron bridging of U1 and U2 snRNPs in the spliceosomal complex A. [provided by RefSeq, Jul 2008] (NCBI Entrez Gene Database, 11193)
Link: http://www.ncbi.nlm.nih.gov/gene/11193
Set type: interacting protein
Association: protein-protein associations from low-throughput or high-throughput protein-protein interaction data
Measurement: association by data aggregation

Genes (138):
ACTB ACTBL2 ACTC1 APBB1 ARID1A BUB3 CAD CALM1 CAPNS1 CAPRIN1 CBX3 CBX5 CCT2 CCT4 CCT7 CEP164 CHERP CHTF8 CPSF6 CPSF7 DDX23 DDX3X DHX15 DHX9 DIAPH1
DNAJA1 DNM2 EEF1A1 EFTUD2 EWSR1 FUS GAS7 GTF2I H2AC7 H2BC7 H3-4 H4C6 HLTF HNF1A HNF4A HNRNPK HNRNPU HNRNPUL2 HSP90AA1 HSP90AB1 HSPA5 HSPA8 HSPD1 HTATSF1 HTR7
HTT IQGAP1 ITCH KHDRBS1 KMT5C MATR3 MCM7 MFAP4 MYH14 MYH9 MYLK2 NEDD4 NONO OFD1 PABPC1 PFKP PIN1 PLEKHA5 PPP1CA PQBP1 PRPF3 PRPF4 PRPF40A PSPC1 RPL11
RPL12 RPL23 RPL23A RPL27A RPL30 RPLP0 RPLP1 RPS11 RPS13 RPS15A RPS17 RPS18 RPS25 RPS3 RPS3A RPS4Y1 RPS5 S100A2 SART1 SCAF4 SF1 SF3A1 SF3A2 SF3A3 SF3B1
SF3B2 SF3B3 SF3B4 SFPQ SLC25A3 SLC25A5 SMARCC1 SMARCC2 SMARCE1 SMURF1 SNRNP70 SNRPA SNRPB SPG7 SPTAN1 SSB SUPT16H TCERG1 TNKS TUBA1A TUBA1B TUBA1C TUBA4A TUBA8 TUBB
TUBB1 TUBB2A TUBB3 TUBB6 TUFM UBC WAS WBP11 WIPF1 WWOX XRCC5 XRCC6 ZNF207
